# cell adhesion mediator activity

Organism: Homo sapiens
Source: Harmonizome dataset GO Molecular Function Annotations 2023
Set type: molecular function
Association: gene-molecular function associations from curated gene annotations
Measurement: association by literature curation

Any protein binding that is involved in cell adhesion. (Gene Ontology, GO_0098631)

Genes (29):
AGER, BCAT2, CD200, CD47, CLSTN3, CNTN1, CNTN2, CNTN4, CNTN5, CNTN6, DSCAM, DSCAML1, EMB, ESAM, IGSF9, JAM3, LRRC4C, MYPN, NEXN, NFASC, NINJ1, NRCAM, NTNG1, PALLD, PLXNB3,
ROBO3, ROBO4, SIRPA, VCAM1

Link: http://amigo.geneontology.org/amigo/term/GO:0098631
